# decreased RNA polymerase II carboxy-terminal domain kinase activity

Organism: Schizosaccharomyces pombe
Source: PomBase single-locus phenotype annotations

A molecular function phenotype in which the observed rate of RNA polymerase II carboxy-terminal domain kinase activity is decreased.

Genes whose perturbation gives this phenotype (3):
- csk1 (cyclin-dependent kinase-activating kinase Csk1): csk1delta (deletion, Enzyme assay data) PMID:9857180
- mcs6 (transcription factor TFIIH associated cyclin-dependent protein kinase Mcs6): mcs6-S165A (amino_acid_mutation, Not assayed or wild type, Enzyme assay data) PMID:15829570; mcs6-S165A (amino_acid_mutation, Not assayed or wild type, Enzyme assay data) PMID:9857180; mcs6-ts1 (unknown, Not assayed or wild type, Enzyme assay data) PMID:15829570; 1 more
- pmh1 (transcription factor TFIIK complex ubiquitin-protein ligase E3 subunit, Pmh1): pmh1-26 (amino_acid_mutation, Not assayed or wild type, Enzyme assay data) PMID:15829570

Identifier: FYPO:0003836
Synonyms: reduced RNA polymerase II carboxy-terminal domain kinase activity
Parent terms: is a decreased catalytic activity; is a abnormal protein kinase activity
